Organism: Xenopus tropicalis
Source: Gene Ontology annotations
Aspect: biological process
Evidence codes: IBA biological aspect of ancestor; IEA electronic annotation

Genes annotated directly (2):
- jmjd4 (jumonji domain containing 4): involved in, IBA
- eif5a2 (eukaryotic translation initiation factor 5A): acts upstream of or within, IEA

GO term: positive regulation of translational termination
Any process that activates or increases the frequency, rate or extent of translational termination.
Identifier: GO:0045905
Synonyms: up regulation of translational termination; up-regulation of translational termination; upregulation of translational termination
Parent terms: is a regulation of translational termination; is a positive regulation of protein-containing complex disassembly; is a positive regulation of translation
Regulates: positively regulates translational termination
